Organism: Mus musculus
Source: MSigDB 2026.2.Mm, GO biological process

Members (67):
- Adcy6 (adenylate cyclase 6)
- Akt1 (Akt serine/threonine kinase 1)
- Ank3 (ankyrin 3, epithelial)
- Arl2 (ADP-ribosylation factor-like 2)
- Arl2bp (ADP-ribosylation factor-like 2 binding protein)
- Bard1 (BRCA1 associated RING domain 1)
- Bbs4 (Bardet-Biedl syndrome 4)
- Cav1 (caveolin 1, caveolae protein)
- Ccdc88a (coiled coil domain containing 88A)
- Cd4 (CD4 antigen)
- Cdk5 (cyclin dependent kinase 5)
- Chrd (chordin)
- Ciz1 (CDKN1A interacting zinc finger protein 1)
- Cog7 (component of oligomeric golgi complex 7)
- Csprs (component of Sp100-rs)
- Dbn1 (drebrin 1)
- Erlec1 (endoplasmic reticulum lectin 1)
- Fam76b (family with sequence similarity 76, member B)
- Fkrp (fukutin related protein)
- Frey1 (Frey regulator of sperm-oocyte fusion 1)
- Gja1 (gap junction protein, alpha 1)
- Golph3 (golgi phosphoprotein 3)
- Grik5 (glutamate receptor, ionotropic, kainate 5 (gamma 2))
- Grk2 (G protein-coupled receptor kinase 2)
- Hdac3 (histone deacetylase 3)
- Hk1 (hexokinase 1)
- Hk2 (hexokinase 2)
- Hnrnpu (heterogeneous nuclear ribonucleoprotein U)
- Hspa5 (heat shock protein family A (Hsp70) member 5)
- Igsf11 (immunoglobulin superfamily, member 11)
- Insig1 (insulin induced gene 1)
- Insig2 (insulin induced gene 2)
- Kdelr1 (KDEL (Lys-Asp-Glu-Leu) endoplasmic reticulum protein retention receptor 1)
- Kdelr2 (KDEL (Lys-Asp-Glu-Leu) endoplasmic reticulum protein retention receptor 2)
- Kdelr3 (KDEL (Lys-Asp-Glu-Leu) endoplasmic reticulum protein retention receptor 3)
- Lgals9 (lectin, galactose binding, soluble 9)
- Mdfi (MyoD family inhibitor)
- Morc3 (microrchidia 3)
- Mprip (myosin phosphatase Rho interacting protein)
- Nr5a1 (nuclear receptor subfamily 5, group A, member 1)
- Os9 (amplified in osteosarcoma)
- Park7 (Parkinson disease (autosomal recessive, early onset) 7)
- Pck1 (phosphoenolpyruvate carboxykinase 1, cytosolic)
- Pex5l (peroxisomal biogenesis factor 5-like)
- Pgr (progesterone receptor)
- Pink1 (PTEN induced putative kinase 1)
- Pkp2 (plakophilin 2)
- Pml (promyelocytic leukemia)
- Rangap1 (RAN GTPase activating protein 1)
- Rer1 (retention in endoplasmic reticulum sorting receptor 1)
- Rit2 (Ras-like without CAAX 2)
- Skp1 (S-phase kinase-associated protein 1)
- Sorl1 (sortilin-related receptor, LDLR class A repeats-containing)
- Sp100 (nuclear antigen Sp100)
- Srgn (serglycin)
- Sufu (SUFU negative regulator of hedgehog signaling)
- Sun1 (Sad1 and UNC84 domain containing 1)
- Sun2 (Sad1 and UNC84 domain containing 2)
- Supt7l (SPT7-like, STAGA complex gamma subunit)
- Syne1 (spectrin repeat containing, nuclear envelope 1)
- Taf3 (TATA-box binding protein associated factor 3)
- Taf8 (TATA-box binding protein associated factor 8)
- Tmed2 (transmembrane p24 trafficking protein 2)
- Tnrc6a (trinucleotide repeat containing 6a)
- Topors (topoisomerase I binding, arginine/serine-rich)
- Tspo (translocator protein)
- Txn1 (thioredoxin 1)

Gene set: GOBP_MAINTENANCE_OF_PROTEIN_LOCATION
maintenance of protein location
Exact source: GO:0045185
